Organism: Macaca mulatta
Source: Gene Ontology annotations
Aspect: molecular function
Evidence codes: IEA electronic annotation

Genes annotated directly (2):
- HSD11B1 (hydroxysteroid 11-beta dehydrogenase 1): enables, IEA
- HSD11B2 (hydroxysteroid 11-beta dehydrogenase 2): enables, IEA

GO term: 7-beta-hydroxysteroid dehydrogenase (NADP+) activity
Catalysis of the reaction: a 7-beta-hydroxysteroid + NADP+ = a 7-oxosteroid + NADPH + H+.
Identifier: GO:0047022
Parent terms: is a steroid dehydrogenase activity, acting on the CH-OH group of donors, NAD or NADP as acceptor
